Organism: Candida albicans SC5314
Source: Gene Ontology annotations
Aspect: molecular function
Evidence codes: IBA biological aspect of ancestor; ISS sequence or structural similarity

Genes annotated directly (1):
- LPD1: enables, ISS PMID:12787355; IBA

GO term: dihydrolipoyl dehydrogenase (NADH) activity
Catalysis of the reaction: N(6)-[(R)-dihydrolipoyl]-L-lysyl-[protein] + NAD+ = N(6)-[(R)-lipoyl]-L-lysyl-[protein] + NADH + H+.
Identifier: GO:0004148
Parent terms: is a oxidoreductase activity, acting on a sulfur group of donors, NAD(P) as acceptor
